regulation of membrane protein ectodomain proteolysis
Bos taurus, Gene Ontology annotations

Any process that modulates the frequency, rate or extent of the proteolytic cleavage of transmembrane proteins and release of their ectodomain (extracellular domain).

Identifier: GO:0051043
Parent terms: is a regulation of proteolysis; is a regulation of protein catabolic process
Regulates: regulates membrane protein ectodomain proteolysis
Child terms with annotated genes: positive regulation of membrane protein ectodomain proteolysis (6); negative regulation of membrane protein ectodomain proteolysis (6)
Aspect: biological process
Evidence codes: ISS sequence or structural similarity

Genes annotated directly (3):
- TSPAN17 (tetraspanin 17): involved in, ISS
- TSPAN15 (tetraspanin 15): involved in, ISS
- TSPAN5 (tetraspanin 5): involved in, ISS

Further genes annotated to more specific terms (12):
TIMP2, ADRA2A, TIMP4, TIMP3, LOC112442231, IFNG, NRDC, APOE, TIMP1, PACSIN3, IL10, IL1B
